Gene set: l1cam
Organism: Homo sapiens
Source: Harmonizome dataset GeneRIF Biological Term Annotations
Set type: biological term
Association: gene-biological term associations from literature-supported statements describing functions of genes
Measurement: association by literature curation
L1 cell adhesion molecule. The protein encoded by this gene is an axonal glycoprotein belonging to the immunoglobulin supergene family. The ectodomain, consisting of several immunoglobulin-like domains and fibronectin-like repeats (type III), is linked via a single transmembrane sequence to a conserved cytoplasmic domain. This cell adhesion molecule plays an important role in nervous system development, including neuronal migration and differentiation. Mutations in the gene cause X-linked neurological syndromes known as CRASH (corpus callosum hypoplasia, retardation, aphasia, spastic paraplegia and hydrocephalus). Alternative splicing of this gene results in multiple transcript variants, some of which include an alternate exon that is considered to be specific to neurons. [provided by RefSeq, May 2013] (NCBI Entrez Gene Database, 3897)

Genes (15):
- IL1B (interleukin 1 beta)
- MIR146A (microRNA 146a)
- ANGPTL4 (angiopoietin like 4)
- HIF1A (hypoxia inducible factor 1 subunit alpha)
- ERBB3 (erb-b2 receptor tyrosine kinase 3)
- ADAM10 (ADAM metallopeptidase domain 10)
- ERBB2 (erb-b2 receptor tyrosine kinase 2)
- L1CAM (L1 cell adhesion molecule)
- ALCAM (activated leukocyte cell adhesion molecule)
- EGFR (epidermal growth factor receptor)
- MIR34A (microRNA 34a)
- TGFB1 (transforming growth factor beta 1)
- MIR21 (microRNA 21)
- EZR (ezrin)
- NFKB1 (nuclear factor kappa B subunit 1)
